Organism: Homo sapiens
Source: miEAA, GO Annotations indirect mature

microRNAs (86):
hsa-miR-5011-5p, hsa-miR-6507-5p, hsa-miR-4495, hsa-miR-4677-5p, hsa-miR-125b-5p, hsa-miR-203a-3p, hsa-miR-574-5p, hsa-miR-378j, hsa-miR-4753-5p, hsa-miR-130a-3p, hsa-miR-4455, hsa-miR-3688-3p, hsa-miR-2116-5p, hsa-miR-5685, hsa-miR-187-3p, hsa-miR-200c-3p, hsa-miR-30e-5p, hsa-miR-625-3p, hsa-miR-30c-5p, hsa-miR-379-3p, hsa-miR-139-5p, hsa-miR-548aj-5p, hsa-miR-519d-5p, hsa-miR-497-5p, hsa-miR-5695,
hsa-miR-5093, hsa-miR-142-3p, hsa-miR-30d-5p, hsa-miR-452-5p, hsa-miR-340-5p, hsa-miR-4789-5p, hsa-miR-6867-5p, hsa-miR-548g-5p, hsa-miR-4308, hsa-miR-300, hsa-miR-3692-3p, hsa-miR-7156-5p, hsa-miR-135a-5p, hsa-miR-380-3p, hsa-miR-1468-3p, hsa-miR-124-3p, hsa-miR-506-3p, hsa-miR-411-3p, hsa-miR-6875-3p, hsa-miR-17-5p, hsa-miR-335-5p, hsa-miR-548x-5p, hsa-miR-151a-3p, hsa-miR-4273, hsa-miR-19a-3p,
hsa-miR-6779-3p, hsa-miR-200b-3p, hsa-miR-4690-3p, hsa-miR-146a-5p, hsa-miR-6839-5p, hsa-miR-548aw, hsa-miR-511-3p, hsa-miR-138-5p, hsa-miR-30b-5p, hsa-miR-22-5p, hsa-miR-584-3p, hsa-miR-503-5p, hsa-miR-4445-5p, hsa-miR-451a, hsa-miR-34a-5p, hsa-miR-30a-5p, hsa-miR-144-5p, hsa-miR-4662a-5p, hsa-miR-515-5p, hsa-miR-584-5p, hsa-miR-24-3p, hsa-miR-5007-3p, hsa-miR-6739-3p, hsa-miR-143-3p, hsa-miR-145-5p,
hsa-miR-548f-5p, hsa-miR-148a-3p, hsa-miR-519e-5p, hsa-miR-1277-5p, hsa-miR-6768-3p, hsa-miR-218-5p, hsa-miR-199a-5p, hsa-miR-190a-3p, hsa-miR-148b-3p, hsa-miR-126-3p, hsa-miR-140-3p

microRNA set: negative regulation of myosin-light-chain-phosphatase activity (GO:0035509)
